Organism: Homo sapiens
Source: Harmonizome dataset GO Biological Process Annotations
Set type: biological process
Association: gene-biological process associations from curated gene annotations
Measurement: association by literature curation

Genes (17):
IFT54, EIF2AK2, MICB, TARBP2, IFIT1, IRF3, DHX58, NLRX1, TRIM38, C1QBP, PCBP2, TSPAN6, ITCH, IL2RA, MUL1, PPM1B, HTRA1

Gene set: negative regulation of defense response to virus
Any process that stops, prevents or reduces the rate or extent of antiviral mechanisms, thereby facilitating viral replication. (Gene Ontology, GO_0050687)
Link: http://amigo.geneontology.org/amigo/term/GO:0050687
